Organism: Homo sapiens
Source: DSigDB
Evidence: approved drug, PubChem bioassay activity

Targets (29):
- POLI (DNA polymerase iota): Potency 10.0 uM
- PAX8 (paired box 8)
- RORC (RAR related orphan receptor C): Potency 37.578 uM
- ABHD5 (abhydrolase domain containing 5, lysophosphatidic acid acyltransferase): IC50 4.19 uM; IC50 4.832 uM
- POLH (DNA polymerase eta): Potency 79.4328 uM
- IL1B (interleukin 1 beta)
- GALE (UDP-galactose-4-epimerase): IC50 14.0 uM
- PPARD (peroxisome proliferator activated receptor delta)
- PLIN5 (perilipin 5): IC50 4.832 uM
- GSTA1 (glutathione S-transferase alpha 1): IC50 5.0 uM
- GMNN (geminin DNA replication inhibitor): Potency 18.8375 uM
- ESR1 (estrogen receptor 1): Ratio Potency (uM) 61.2076 uM; Potency 68.6845 uM
- GSTP1 (glutathione S-transferase pi 1): IC50 3.4 uM; IC50 4.0 uM
- ALDH1A1 (aldehyde dehydrogenase 1 family member A1): Potency 14.1254 uM
- SLC12A1 (solute carrier family 12 member 1)
- HNF4A (hepatocyte nuclear factor 4 alpha)
- TDP1 (tyrosyl-DNA phosphodiesterase 1): Potency 11.2202 uM; Potency 14.9631 uM; Potency 16.7889 uM; Potency 17.7828 uM
- IDH1 (isocitrate dehydrogenase (NADP(+)) 1): Potency 18.3564 uM
- CYP2C9 (cytochrome P450 family 2 subfamily C member 9): Potency 0.631 uM
- NLRP1 (NLR family pyrin domain containing 1)
- PLIN1 (perilipin 1): IC50 4.19 uM
- HSPB1 (heat shock protein family B (small) member 1): Ratio Potency (uM) 5.89104 uM; Ratio Potency (uM) 10.5901 uM
- ABCB1 (ATP binding cassette subfamily B member 1)
- NR3C1 (nuclear receptor subfamily 3 group C member 1)
- AR (androgen receptor): Potency 19.1937 uM; Ratio Potency (uM) 26.8325 uM; Potency 29.8493 uM
- NFE2L2 (NFE2 like bZIP transcription factor 2): Ratio Potency (uM) 0.292746 uM; Potency 0.7641 uM; Ratio Potency (uM) 0.841202 uM; Potency 2.371 uM
- VDR (vitamin D receptor): Potency 2.2387 uM; Potency 7.9433 uM; Potency 19.9526 uM
- PPARG (peroxisome proliferator activated receptor gamma)
- TP53 (tumor protein p53): Potency 9.6196 uM; Potency 11.8832 uM; Ratio Potency (uM) 15.5454 uM; Ratio Potency (uM) 17.7756 uM

Compound: ETHACRYNIC ACID
